Transcription factor: ELF2 (E74 like ETS transcription factor 2)
Species: Homo sapiens
Database: ChEA3, ARCHS4 co-expression library
Content: the 300 genes whose expression follows the factor's most closely across public RNA-seq samples

Co-expressed genes (300):
TIGD1, SLFN12L, TET2, CFLAR, MPV17L, ZBTB37, FAM228B, CCDC125, RPAP2, AKAP13, HELB, CLN5, PKM, SFT2D2, N4BP2L2, INTU, CFAP69, FRK, SPATA6L, AGO3, AP1S1, CFL1, WDPCP, MDM4, AP2M1,
ALPK1, EPC1, RAB1B, PGAM1, NACC1, ADAMTSL3, USP15, AHCY, CCDC122, KMT2C, SDF4, ACOT11, SMCHD1, EFCAB6, KIAA1328, VPS13B, TRAF7, TMEM212, GANAB, MBD5, DOCK8, XRN1, SEC61A1, PTPA, ATP9B,
ODF2L, RHOC, P4HB, ADAM32, USP5, ZNF793, SSH2, SMG1, ZNF37BP, SULT1B1, LRRC59, B4GALNT2, SMG1P1, PCDHA4, FSIP2, ASPA, ZNF891, EIF5A, AKR1B15, GIPC1, RNF125, MIPOL1, NXNL2, ZNF431, SP100,
MRPL12, ZNF562, U2AF2, DDHD1, TPH2, TMEM154, HTN1, WTIP, CCT7, ASB3, YKT6, HERC1, ABCA9, NELFB, TNRC6B, ZNF445, NAIP, CYB5R4, TEX9, SHISA9, PKD1L2, SLC4A2, AP4S1, CREBRF, PHB1,
PPP1R14B, WHAMM, TMED9, FAM221A, CYSLTR1, ZNF37A, CLPTM1, EIF4G1, ASTN2, MYLK3, RPL8, POU5F2, MLF2, OLA1P3, BSG, AAMP, CA5B, AKT1S1, GADL1, ANKRD44, CORO1B, PRKCSH, KIR3DX1, AKAP9, NKTR,
SLC39A1, CCDC30, ATM, VARS1, CA5A, SCAF1, PRPF19, ARID1B, NIBAN2, LMNB2, STIP1, WHAMMP3, ZNF713, PARP15, CLUH, RGPD5, SLC27A4, TRIM28, PSMD2, DMAC2L, FBXO15, F2RL3, ARF3, C2CD3, RPS6KA5,
ARHGDIA, CHD2, C5AR2, FBXL20, DDOST, MGAT4B, PDIA4, MCTP2, TCAF2, ZBTB8B, JMJD1C, NPHP3, PRMT1, MYO1C, SHPRH, ATN1, PES1, ZSCAN30, CAPNS1, CEP170B, SLC39A7, LHFPL5, POLD2, MDH2, SCRIB,
ACTN4, NIPBL, USF3, ARHGAP15, PHC3, CCDC169, TPD52L2, ADRM1, DVL1, PSMD3, PTPRC, TCF23, SRM, GAPDH, ZNF506, PYCR1, KCNV1, ANKRD36BP2, NOCT, GALR1, DRC8, LYST, ZNF264, GRINA, HCAR1,
ZBTB25, NME2, CFAP54, CCDC144A, CCT3, LRIG2, PCBD2, APH1A, HDGF, HLA-DQA1, KMT2E, TUFM, REV3L, UBE2M, CHPF, SLC24A4, NPAP1, TRIP6, PPP2R1A, LMAN2, NLRP12, TCP11L2, ALDOA, PLOD1, RSRC2,
NEDD4, ATAD3A, POLR2J3, ZNF774, MOGS, TMEM182, TRIM73, GTF2IRD2, PUS7L, CENPB, PLCB3, B4GALT2, FRYL, XAF1, EYS, ZNF598, ZNF471, ZNF587, FKBP1A, OR7D2, NECTIN2, GTF2IP7, GET3, ZNF382, TUT4,
SZRD1, MBNL1, MCF2L2, SZT2, SCLT1, STK4, AP2S1, INO80C, RILPL1, SLC25A16, ZNF26, NIBAN3, NPFFR1, HOOK3, UTRN, INTS1, GK5, SLC52A2, EXOSC6, NRDE2, KDELR2, ZNF8, SMG1P3, DELEC1, ATP1A1,
PLXNB2, RANGAP1, IRAK1, TSPAN4, AARS1, LRRK2, SNRPB, BAZ2B, TUBB4B, BAG6, CCDC38, FAM227A, CNOT12, HSPBP1, TRAPPC3L, USP8, NFE2L1, ARFGAP1, LCOR, DYNAP, RAC1, NCLN, MLLT1, ADAM15, RASGEF1B
